Phenotype: vertical myoseptum
Organism: Danio rerio
Source: ZFIN single-gene phenotypes, by affected structure or process
Aspect: zebrafish anatomy
Connective tissue partitions developing between the myotomes.
Identifier: ZFA:0000610
Synonyms: transverse myoseptum
Parent terms: is a myoseptum

Genes whose perturbation gives this phenotype (38):
- apobec2a (apolipoprotein B mRNA editing enzyme catalytic subunit 2a): (malformed) AB + MO2-apobec2a ZDB-PUB-100511-4
- apobec2b (apolipoprotein B mRNA editing enzyme catalytic subunit 2b): (malformed) AB + MO1-apobec2b ZDB-PUB-100511-4
- arhgef28a (Rho guanine nucleotide exchange factor 28a): (disorganized) WT + MO1-arhgef28a ZDB-PUB-161110-16; (morphology) WT + MO1-arhgef28a ZDB-PUB-161110-16
- atoh8 (atonal bHLH transcription factor 8): (decreased length) AB + MO1-atoh8 + MO5-tp53 ZDB-PUB-100614-28; (structure) AB + MO1-atoh8 + MO5-tp53 ZDB-PUB-100614-28
- blzf1 (basic leucine zipper nuclear factor 1): (morphology) WT + MO1-blzf1 ZDB-PUB-161110-16; (disorganized) WT + MO1-blzf1 ZDB-PUB-161110-16
- cacnb1 (calcium voltage-gated channel auxiliary subunit beta 1): (muscle tendon junction decreased amount) cacnb1<ir1092/ir1092>; fb301Tg ZDB-PUB-181127-80; (increased distribution) cacnb1<ir1092/ir1092>; fb301Tg ZDB-PUB-181127-80
- col15a1b (collagen, type XV, alpha 1b): (absent) AB/TU + MO2-col15a1b ZDB-PUB-160305-13; (decreased amount) col15a1b<sa12573/+> ZDB-PUB-160305-13; (absent) AB/TU + MO3-col15a1b ZDB-PUB-160305-13; 1 more
- col22a1 (collagen, type XXII, alpha 1): (absent) col22a1<ci16/+> ZDB-PUB-181215-6; (distended) col22a1<zf3608/zf3608> (AB/TU) ZDB-PUB-220315-14; (fibrillar collagen trimer area density) col22a1<zf3608/zf3608> (AB/TU) ZDB-PUB-220315-14; 3 more
- col6a1 (collagen, type VI, alpha 1): (decreased amount) AB/TU + MO1-col6a1 ZDB-PUB-191231-6
- col6a2 (collagen, type VI, alpha 2): (U-shaped) WT + MO1-col6a2 ZDB-PUB-150913-3
- col6a4a (collagen, type VI, alpha 4a): (U-shaped) WT + MO1-col6a4a ZDB-PUB-150913-3; (morphology) WT + MO1-col6a4a ZDB-PUB-150913-3
- col6a4b: (U-shaped) WT + MO1-col6a4b ZDB-PUB-150913-3; (morphology) WT + MO1-col6a4b ZDB-PUB-150913-3; (compartment boundary irregularly shaped) WT + MO1-col6a4b ZDB-PUB-150913-3
- dag1 (dystroglycan 1): (physical object quality) dag1<cl500/cl500> (AB) ZDB-PUB-110214-7; (increased width) dag1<cl500/cl500> (AB) ZDB-PUB-110214-7; (malformed) dag1<cl500/cl500> (AB) ZDB-PUB-110214-7; 3 more
- dmd (dystrophin): (physical object quality) dmd<ta222a/ta222a> ZDB-PUB-140513-91; (U-shaped) WT + MO7-dmd ZDB-PUB-150529-2; (physical object quality) dmd<cl100/cl100> ZDB-PUB-110426-1
- dpf3 (double PHD fingers 3): (malformed) WT + MO1-dpf3 ZDB-PUB-080908-6
- fkrp (fukutin related protein): (curved) AB + MO3-fkrp ZDB-PUB-091215-30; (morphology) AB + MO1-fkrp ZDB-PUB-080515-15; (curved) AB + MO2-fkrp ZDB-PUB-091215-30
- greb1 (growth regulating estrogen receptor binding 1): (decreased amount) WT + MO2-greb1 ZDB-PUB-200129-6; (spatial pattern) WT + MO1-greb1 ZDB-PUB-200129-6; (decreased amount) WT + MO1-greb1 ZDB-PUB-200129-6; 1 more
- her7 (hairy and enhancer of split related-7): (irregular spatial pattern) her7<hu2526/hu2526> ZDB-PUB-100504-24
- itga6a (integrin subunit alpha 6a): (U-shaped) WT + MO1-itga6a + MO2-itga6a ZDB-PUB-121120-13; (U-shaped) WT + MO1-itga6a + MO2-itga6a + MO9-tp53 ZDB-PUB-121120-13; (malformed) WT + MO1-itga6a + MO2-itga6a ZDB-PUB-121120-13
- itgb1b (integrin subunit beta 1b): (increased amount) itgb1b<pc35/pc35> (TU) ZDB-PUB-181220-11; (fibrillar collagen decreased amount) itgb1b<pc35/pc35> (TU) ZDB-PUB-181220-11; (spatial pattern) itgb1b<pc35/pc35> (TU) ZDB-PUB-181220-11; 2 more
- lama1 (laminin subunit alpha 1): (morphology) lama1<m190/m190> (AB) ZDB-PUB-051207-18
- lama2 (laminin subunit alpha 2): (deformed) lama2<teg15a/teg15a> ZDB-PUB-070427-21; (decreased amount) lama2<teg15a/teg15a> ZDB-PUB-181220-11
- lamb2 (laminin subunit beta 2): (basement membrane malformed) lamb2<tm272a/tm272a> ZDB-PUB-090914-39; (malformed) lamb2<tm272a/tm272a> ZDB-PUB-090914-39
- lurap1 (leucine rich adaptor protein 1): (morphology) WT + MO1-lurap1 ZDB-PUB-161110-16; (disorganized) WT + MO1-lurap1 ZDB-PUB-161110-16
- musk (muscle, skeletal, receptor tyrosine kinase): (increased amount) musk<tbb72/tbb72>; ml2Tg ZDB-PUB-160305-13
- myo18ab (myosin XVIIIA b): (morphology) WT + MO1-myo18ab ZDB-PUB-161110-16
- obscnb (obscurin, cytoskeletal calmodulin and titin-interacting RhoGEF b): (decreased size) EKW + MO2-obscnb ZDB-PUB-060623-5; (morphology) EKW + MO2-obscnb ZDB-PUB-060623-5; (disorganized) WT + MO3-obscnb + MO4-obscnb ZDB-PUB-091204-19; 1 more
- orai1b (ORAI calcium release-activated calcium modulator 1b): (malformed) WT + MO2-orai1b ZDB-PUB-120207-7
- pxna (paxillin a): (decreased amount) WT + MO1-pxna ZDB-PUB-170321-14
- scxa (scleraxis bHLH transcription factor a): (muscle tendon junction decreased amount) scxa<kg170/kg170> (AB) ZDB-PUB-190518-9
- scxb (scleraxis bHLH transcription factor b): (muscle tendon junction decreased amount) scxb<kg107/kg107> (AB) ZDB-PUB-190518-9
- spns1 (SPNS lysolipid transporter 1, lysophospholipid): (muscle tendon junction increased amount) spns1<hi891Tg/hi891Tg> ZDB-PUB-211130-12
- st8sia3 (ST8 alpha-N-acetyl-neuraminide alpha-2,8-sialyltransferase 3): (obtuse angle to vertical myoseptum) WT + MO1-st8sia3 ZDB-PUB-080227-20
- synpo2lb (synaptopodin 2-like b): (curved) WT + MO1-synpo2lb ZDB-PUB-100317-14
- tcap (titin-cap (telethonin)): (malformed) WT + MO3-tcap ZDB-PUB-090819-2
- tp53 (tumor protein p53): (endolysosome irregular spatial pattern) AB + MO4-tp53 ZDB-PUB-220409-10
- tpcn1 (two pore segment channel 1): (spatial pattern) AB + MO1-tpcn1 + MO4-tp53 ZDB-PUB-220409-10; (spatial pattern) tpcn1<dhkz101/dhkz101> ZDB-PUB-220409-10; (spatial pattern) tpcn1<dhkz101/+> ZDB-PUB-220409-10; 5 more
- unc45b (unc-45 myosin chaperone B): (malformed) unc45b<sb60/sb60>; zf13Tg (AB) ZDB-PUB-100511-4
